Hypoglycemic Coma
Homo sapiens, Enrichr library GeDiPNet 2023

Set type: genes associated with a disease
Resource: http://gedipnet.bicnirrh.res.in/

Genes (17):
ABCC8 AKT2 ETFA ETFB ETFDH GCK GLUD1 HADH HMGCL INSR MC2R MRAP NFKB2 NNT SLC16A1 STAR TXNRD2
